microRNA set: Notch signaling pathway
Species: Gallus gallus
Database: miEAA, KEGG mature

microRNAs (1):
- gga-miR-21-5p
